steroid hormone mediated signaling pathway (GO:0043401)
Mus musculus, miEAA, GO Annotations indirect mature

microRNAs (25):
- mmu-miR-758-3p
- mmu-miR-362-3p
- mmu-miR-467f
- mmu-miR-20a-5p
- mmu-miR-669m-3p
- mmu-miR-342-3p
- mmu-miR-377-3p
- mmu-miR-136-5p
- mmu-miR-466n-3p
- mmu-miR-216a-5p
- mmu-miR-125b-1-3p
- mmu-miR-340-5p
- mmu-miR-181a-5p
- mmu-miR-466a-3p
- mmu-miR-30e-5p
- mmu-miR-466e-3p
- mmu-miR-17-5p
- mmu-miR-378a-3p
- mmu-miR-106b-5p
- mmu-miR-466d-3p
- mmu-miR-329-3p
- mmu-miR-467g
- mmu-miR-297b-3p
- mmu-miR-155-5p
- mmu-miR-9-5p
